microRNA set: UGCACCG
Species: Mus musculus
Database: miEAA, miRBase Seed family mature

microRNAs (1):
mmu-miR-6959-3p
